GO term: histone pre-mRNA DCP binding
Species: Drosophila melanogaster
Database: Gene Ontology annotations
Description: Binding to the downstream cleavage product (DCP) generated by histone pre-mRNA 3'-end processing.
Identifier: GO:0071208
Parent terms: is a RNA binding
Aspect: molecular function
Evidence codes: IBA biological aspect of ancestor

Genes annotated directly (1):
- Lsm10 (Lsm10): enables, IBA
